Organism: Rattus norvegicus
Source: Gene Ontology annotations
Aspect: biological process
Evidence codes: IDA direct assay; IMP mutant phenotype; ISO sequence orthology; ISS sequence or structural similarity

Genes annotated directly (12):
- Cntnap2 (contactin associated protein 2): involved in, ISO
- Stxbp1 (syntaxin binding protein 1): acts upstream of or within, ISO
- Adora1 (adenosine A1 receptor): involved in, IMP PMID:12626609
- Drd4 (dopamine receptor D4): involved in, IDA PMID:12417643
- Npy5r (neuropeptide Y receptor Y5): involved in, IMP PMID:11796508
- Htr1b (5-hydroxytryptamine receptor 1B): involved in, IMP PMID:17229091
- Grik1 (glutamate ionotropic receptor kainate type subunit 1): involved in, IDA PMID:12533604
- Bdnf (brain-derived neurotrophic factor): acts upstream of or within, ISO
- Slc6a1 (solute carrier family 6 member 1): involved in, IMP PMID:17317750
- Mdga1 (MAM domain containing glycosylphosphatidylinositol anchor 1): involved in, ISS
- Gabrb3 (gamma-aminobutyric acid type A receptor subunit beta 3): acts upstream of or within positive effect, ISO
- Cnr2 (cannabinoid receptor 2): involved in, IMP PMID:19616018

Shown not to apply (1):
- Adora1 : involved in, IDA PMID:12626609

GO term: negative regulation of synaptic transmission, GABAergic
Any process that stops, prevents, or reduces the frequency, rate or extent of GABAergic synaptic transmission, the process of communication from a neuron to another neuron across a synapse using the neurotransmitter gamma-aminobutyric acid (GABA).
Identifier: GO:0032229
Synonyms: down regulation of synaptic transmission, GABAergic; down-regulation of synaptic transmission, GABAergic; downregulation of synaptic transmission, GABAergic
Parent terms: is a regulation of synaptic transmission, GABAergic; is a negative regulation of synaptic transmission
Regulates: negatively regulates synaptic transmission, GABAergic
